Factor: Gata2 (GATA binding protein 2)
Species: Mus musculus
Database: ChIP-Atlas target genes
Method: ChIP-seq peaks within 1 kb of the transcription start site, averaged over public experiments; at most 1,000 genes are listed

Genes ranked by mean peak score (1000):
Lsm4, BC003965, Tcf3, Tnfaip1, Ift20, Irf9, Eif3d, Zdhhc24, Actn3, Lyl1, Fpgs, Stk40, Slc25a23, Sde2, Ttc13, Arv1, Hscb, Chek2, Diaph3, Rasal1, Mylk3, Hint1, Nfe2, Tmem86b, Inka1,
Zfp207, 4930503B20Rik, Rec8, Wsb1, Crlf3, Tal1, Xrcc6, Desi1, Gna15, Npc2, Isca2, Hhex, Piwil4, Mapk6, Fbl, Ctse, Sumf2, Ndufa9, Rbm27, Mcrs1, Slc30a2, Arid1a, Flt3l, Tedc2, Nxpe3,
Vamp8, Got1, Pheta2, Wdr20, Smad5, Sspn, Asic4, Alpk3, Tbcel, Steap3, Gp1ba, Cox7a1, Depdc1b, Rac2, Fam124b, Ap1m1, Spty2d1, Lpar5, Cpox, Art4, Slc29a1, Zbtb7a, Tspoap1, Med13l, Unc13d,
Kcne3, Cstad, Eloa, Rab8b, Mfsd2b, Gadd45a, Tmem259, Csf2rb, Hspa4l, Dnajb6, Tespa1, C3ar1, Rpl19, Tnf, Gpn3, Fam216a, Tmem101, Pcgf1, Mto1, Fam20b, Itsn1, Cryzl1, B9d2, Spi1, Txnip,
Calr, Rsad1, Isca1, Zbtb5, Hmbs, Mbnl1, Pwwp3a, Herc1, Rabgef1, Tmcc2, Lcmt1, Amdhd2, Fth1, Ninj1, Cep70, Kcnj8, Stk39, Poc5, Guca2a, Sft2d1, E2f1, Clcn3, Nek7, Fbxo42, Zpbp2,
Akap8, F2rl2, Oasl1, Eif4a1, Znfx1, Cd200r4, Uqcrq, Zfp385a, Ppox, Slc2a3, Il4, Zfyve27, Ciz1, Tmod3, Ints2, Eif4e, Smim11, P2rx1, Cops4, Psat1, H4c18, Erap1, Ppp1r8, Gtf2i, Cab39,
Lpin1, Pik3cd, Samsn1, Smim3, Cd200r3, Ifrd2, Trex1, Havcr2, Zfp426, Zfp655, Rest, Pi16, Il9r, Tfr2, Btg2, Tab3, Asmt, Appl2, Sema4d, Trim10, Tsn, Ublcp1, Eno1, Il1rl1, Rbm39,
Icam4, Acsl4, Pik3r2, Rgs18, Ripk2, Ms4a2, Cep55, Map3k2, Picalm, Xxylt1, A430057M04Rik, 6030468B19Rik, Ceacam3, Traf7, H4c3, Gata1, Mbd1, Arap3, Frrs1, Tnpo1, Ddx41, Neurl3, B3galnt1, Lgmn, Ccrl2,
Rptor, Pigv, Lpin2, Itga2b, Eftud2, Dnaaf19, Ncoa4, Nucb1, Fancc, Tmem229b, Borcs5, Epor, Usp48, Cish, H4c1, Psmd3, Slc7a5, Map2k2, Srcap, H3c1, Fcgr3, Nlk, Wnt2, Cltc, Grin2d,
Mrpl15, Slfn14, Slc46a3, Spns2, Selplg, Hadh, Gpr35, Foxa1, Pofut1, Plagl2, Gnb3, Kif2c, Pacsin2, Arsa, Gsn, Ddx24, Nutf2, Eif3j2, Eif3j1, Pcmt1, Ttc32, Hsd17b11, Casp9, Ndufs2, Slc7a1,
Tef, Rasgrp1, Macir, Cmip, Tnfrsf14, St7, Chst11, Hoxd8, Dstn, Stmnd1, Atf3, Asb1, Zc3h6, Cst7, Insig1, Fam151a, Zfpm1, Gabarap, Lamp1, Commd1, Pus7l, Irak4, Sf3a2, Plekhj1, Anks3,
Dnaaf8, Dnaja1, Evi5, Fbxo11, Gfi1b, Dctn6, Rabep2, Iba57, Cops9, Spg21, Or4e2, Ltbp4, Cyrib, Aldh4a1, Zfp763, Gm14137, Pcdhgc3, Pepf, Cables2, Slc40a1, Prcp, Ddias, Ccnt1, Atg4d, Ncr1,
Grap2, Dcaf11, Nyx, H4c17, Padi4, Gclc, Rala, H4c14, Aldh3a2, Sars2, Mrps12, Crtac1, Exosc2, Nt5c3, Sec24a, Tnfaip2, Rom1, Rab37, Camsap2, Snca, Gata6, Spink4, Sptb, Chmp6, Atp6v1h,
Lbr, Usp6nl, Arl4a, Atp6v0b, Atf6, Gga1, Mllt3, Rfesd, Por, Mmp27, Pdcd2l, Rdm1, Tor3a, Zrsr2-ps1, Ints9, Hmbox1, Rfc1, Tspan32, Washc2, Slc41a3, Slc2a6, Foxd4, Cmas, Laptm5, Spta1,
P2ry14, Ces2g, Hyou1, Hemgn, Rassf4, Tmem250, Urm1, Cldn7, Srsf10, Ccdc85c, Epha3, Mfge8, Ammecr1l, Gramd1b, Lef1, Tcf24, Zfp553, Pnn, Ptpn7, Lin7b, Man1b1, Rnf6, Fech, Slc26a11, Sgsh,
Rps29, Gypa, Cxcl5, Ddit3, Maoa, Cnot4, Pigq, Bcl2l13, Parl, Tbca, Trps1, Alg9, Bmpr1a, Zbtb8os, Rbbp4, Vrk1, Mfsd1, Nt5dc3, Myl4, Cdc27, Kel, Vps37b, Slc6a12, Wnk4, Zmym6,
Abcg4, Hdac7, Slc18a2, Nfe2l2, Itprip, Cd274, Dennd6b, Zfp213, Rab3il1, Ip6k2, Pkhd1l1, Fxyd4, Pemt, Celf2, Gdpd1, Psg16, Scyl1, Entrep3, Uros, H4c12, Ly6g6c, Slx4ip, Mkks, Cyb5b, Slc30a10,
Kbtbd7, Sec14l2, Or10j3b, Vsig10, Lct, Actl10, Fbp2, Lims1, Dynlt2b, Lgr5, Ugt1a6a, Zfp74, Stxbp4, Cox11, Susd1, Tmx4, Zdhhc6, Vti1a, Tmpo, Mphosph8, Mfsd8, Klhl24, Trim56, Psmb2, Slc16a13,
Cfap53, Tmem164, Ca1, Gid8, Yod1, Slc16a10, Pop7, Ankrd39, Galk2, Cops2, Pkd2l2, Cdk5rap2, Ptpn2, BC051142, Acvr1c, Gp5, H4c9, Psme3, Plekhm1, H4c4, Blvrb, Syt7, Zfp1, Ndrg3, Tor1aip2,
Tor1aip1, Smarca4, Mlh3, Or8b3b, Creld2, Alg12, Arhgdib, Nedd9, Mphosph6, Ugt1a6b, Trdmt1, Stx4a, Faf2, Tigar, Ampd3, Nanp, Rbp2, Tnfrsf19, Prr3, Gpx4, H4c11, Ccl24, Prxl2a, Adam21, Spryd4,
Klf1, Slc25a51, Smc3, Gnl1, Pip5k1a, Dnajc10, Tnfaip8, Ahctf1, Cops7b, Il13, H4c6, Phykpl, H2bc6, Acp5, Jade1, Lrrc8c, Scly, Usp31, Tcp11l2, Gjd3, Prkce, Icam2, Atl3, Aip, Me2,
Rangap1, Arrb1, Ticam1, Rab13, Mocos, Cox16, Rrad, Rab8a, Mrps17, Gm13547, Hmgxb4, Adgrg1, Lin54, Lck, Mcph1, Stom, Slc34a3, Med1, Itk, Cxcl9, Retreg2, Cnppd1, Zfp949, Pde6d, Cep57,
Calm2, Pitpnb, Lrwd1, Alkbh4, Ubash3b, Ssbp3, Ssr1, Nlrc3, Tspo2, Rab44, Stard10, Ywhah, Dnajc16, Taok3, Ash2l, Sfi1, Clk1, Tspan14, Scand1, Cnbd2, Atxn7, Srsf1, Nxpe4, Bzw2, Wdr13,
Cep68, Lrrc8d, Edn1, Adamtsl1, Ptpre, Mgat4b, Ttll9, Otud5, Mcur1, Adpgk, Sox6, Tecpr1, Ube2l6, Dazap1, Mtch1, Surf2, Surf1, Tlr12, Khdc4, Zcwpw1, Mepce, Emc9, Zfp787, Adora2b, Zfp827,
Pals1, Epb42, Ankrd50, H4c8, H1f4, Soat2, Ccng2, Adap2, L3mbtl3, Elmo2, Wwp2, Daam1, H2bc4, H2ac6, Dvl2, Gsk3a, Mon1b, Rogdi, Rsrp1, Papss2, Slco2b1, Exosc9, Cs, Cmtm6, A930018P22Rik,
Atp6v0a1, Smim7, Snx22, Lonp2, Ramac, Taco1, Itgb2, Bcl7a, Asb6, Ptrhd1, Cenpo, Csf2rb2, Serpinb2, Ilf3, Pink1, Pbx4, Trmo, Zbtb40, Nfatc2ip, Vps33a, Gng7, Ttll11, Manbal, Naaa, Dnajc30,
Bud23, Nbn, Sass6, Pgls, Aldoa, Erln, Lipt2, Ddx39b, B3galt5, Gid4, Eapp, Slc39a8, Adora3, Podxl, Shld1, Ralgapb, Sema4a, Lcp2, Nipsnap2, Mmd, Obi1, Trappc3l, Ank1, Gypc, Cutc,
Cox15, Tbccd1, Dnajb11, Irak3, Rbmx2, Sgms1, Osm, Hnrnph1, Coq10b, Elf4, Prr13, Gabarapl1, Ostc, Spon2, Clta, BC048403, H4f16, Or6k2, Slc17a5, Gse1, Ltbp2, Ddx19a, Zfp524, Fiz1, Baz1a,
Dync2i2, Gmps, Taf1c, Pdk1, Hexa, Furin, Mtf1, Cd63, Ark2n, Tmem134, Rab21, Dedd, Mrpl1, Ivns1abp, Abcc6, Ccdc117, Tubd1, Rps6kb1, Slfn10, Degs1, Dimt1, Runx1t1, Hsd11b1, 3110040M04Rik, Mapkapk3,
Coa7, Eef2k, Akr1b1, Rpain, Mtmr10, Slmap, Nup35, Mthfr, Clcn6, Osgep, Apex1, Mff, Rbbp6, Atp2b4, Cgas, St8sia4, Mtdh, Milr1, Cmtm2b, Ppp1r10, Ntng2, Dnajb2, Dtx3, Ccdc9b, Apeh,
Dus2, Ddx28, Rag2, Nkpd1, Scrn2, Cct2, Uggt1, Tmem144, Ncdn, AU040320, Fbh1, Ankrd16, Rsbn1l, Plekhg5, Ankrd23, Sap30, Rpl10a, Dnaaf9, Sec61b, Alg2, Ndfip1, Tmx1, Crem, Tmem63b, Mrpl14,
Mrpl52, Heatr5a, Urod, Isyna1, U2af1, Acss1, Stat5b, Arl6ip1, Lmbr1, Gm45871, Ndst2, Marchf8, Pip5k1b, Mtmr2, Pank4, Cdc14a, C9orf72, Asf1b, Pafah2, Man2b1, Rgs14, Plcb3, Gmfb, Rnf166, Ctu2,
Nisch, Denr, Galnt12, Nmb, Maml1, Gtf3c6, Sack1e, Tph1, Ifitm2, Hnrnpr, S1pr1, Tnk2, Ptgir, Hmgb1, Rcn1, Ptpn12, Cuedc2, Rab5c, Stap1, Rab15, Xpo1, Kdsr, Pabir1, Xrcc1, Pinlyp,
Tubb4b, Gnas, Bloc1s4, H3c6, Gorasp2, Capn1, Rab5a, Zfp39, Tpsb2, Tnip2, Ccar2, Cpap, Rlf, Rusf1, Dnaaf10, Slfn2, Pbld2, Hnrnph3, Churc1, Hlcs, Bcdin3d, Plscr2, Rhbdf2, Tyw3, Kat7,
Cryz, Tnpo2, Btbd19, Bacc1, Aqp8, Prmt5, Parvb, Slc36a1, Nr3c1, Bltp1, Appl1, Sik1, Gprin3, Crot, Cd7, Slc17a4, Ccdc74a, Blmh, Lrrc1, Slbp, Dnaja3, Zfp62, Slc68a2, Cdr2, Ppp1r13b,
Mosmo, Cd33, Paqr7, Prkar1a, Ypel3, Lrp12, Stam, Dennd6a, Lactb2, Gan, Hectd1, Htra2, Tspan4, Mef2d, Ppif, Dcp1b, Dpp8, Zfp91, Lpxn, Ldb1, Fam178b, Nfatc2, Ggt5, Ndel1, Tmem192,
H3c3, Nrros, Cpa3, Zfp14, Rpusd4, Sir2l1, Zfp521, Sord, Zdhhc7, Klhl26, Bax, Top3b, Igfbp4, Zbtb17, Nr2c1, Lig4, Ddost, Nxn, Nmnat3, Gins1, Cyp4f18, 6820408C15Rik, Dcakd, Mcat, Naa60,
Fadd, Ldlrad4, Fgd2, Tmem181a, Dcaf1, Rps27rt, Tada3, Arpc4, Bclaf1, Abt1, Dnttip1, Elp5, Zfp219, Aadat, Rcc1l, Uba7, Sorl1, U2surp, Rps6ka1, 1700025G04Rik, Eif4enif1, Ctcf, Ppm1k, Slc12a6, Mysm1,
Fam227a, Oxa1l, Lzts2, Ankrd11, Nktr, Btaf1, Tns3, Krcc1, Fitm2, Cdk4, Phf19, Zfp180, Treml2, Nuf2, Cenpu, Med6, Zfp54, Ulbp1, Armc9, Fhit, Or2at4, Plekha4, Zbtb18, Aptx, Zfp512b,
Lpcat2, Esyt1, Tyw1, Sbds, Abcb6, Cpsf6, Acin1, 1700123O20Rik, Sowaha, Dnajc11, Gpr143, Plekhg2, Slc25a21, Psmb5, Sgo1, Inf2, Kdm2a, Naaladl1, Pdcd4, Dnpep, Xtbd1, Arhgef6, Dock10, Gtf3a, Lrp10
